Gene list: 18278552-Genes
Species: Homo sapiens
Database: Harmonizome dataset GeneSigDB Published Gene Signatures
Study: PMID:18278552
Link: http://genesigdb.org/genesigdb/signaturedetail.jsp?signatureId=18278552-Genes
Set type: PubMedID
Association: gene-PubMedID associations by PubMedID of publication reporting gene signature
Measurement: association by data aggregation

Genes (14):
- BAG1 (BAG cochaperone 1)
- CMC2 (C-X9-C motif containing 2)
- CXCR4 (C-X-C motif chemokine receptor 4)
- ESR1 (estrogen receptor 1)
- GSTM3 (glutathione S-transferase mu 3)
- H4C8 (H4 clustered histone 8)
- IL18 (interleukin 18)
- MELK (maternal embryonic leucine zipper kinase)
- MMP9 (matrix metallopeptidase 9)
- PCNA (proliferating cell nuclear antigen)
- SCUBE2 (signal peptide, CUB domain and EGF like domain containing 2)
- SERF1A (small EDRK-rich factor 1A)
- SPARC (secreted protein acidic and cysteine rich)
- VCAM1 (vascular cell adhesion molecule 1)
